# ankyrin-B-related cardiac arrhythmia

Organism: Caenorhabditis elegans
Source: Alliance of Genome Resources disease annotations
Evidence codes: IEA electronic annotation

A heart disease characterized by a broad spectrum of cardiac arrhythmias including; bradycardia, sinus arrhythmia, delayed conduction/conduction block, idiopathic ventricular fibrillation, and catecholaminergic polymorphic ventricular tachycardia that has material basis in heterozygous mutation in the ANK2 gene on chromosome 4q25-q26.

Associated genes (1):
- unc-44 (AO66 ankyrin;Ankyrin-2;Trans-sialidase;UNC-44;ZU5 domain-containing protein): implicated via orthology, IEA based on ANK2 (Hsa), Ank2 (Mmu)

Identifier: DOID:0111700
Synonyms: ANK2-RELATED DISORDER; ankyrin-B syndrome
Parent terms: is a autosomal dominant disease; is a Cardiac Arrhythmias
